# HP_HYPOTHALAMIC_LUTEINIZING_HORMONE_RELEASING_HORMONE_DEFICIENCY

Organism: Homo sapiens
Source: MSigDB 2026.2.Hs, Human Phenotype Ontology

Hypothalamic luteinizing hormone-releasing hormone deficiency. Decreased secretion of luteinizing hormone-releasing hormone by the hypothalamus. [https://orcid.org/0000-0002-0736-9199]

Members (5):
LHX3, MAGEL2, RNF216, SIM1, ZRSR2

Exact source: HP:0012287
